# ANKZF1 (ankyrin repeat and zinc finger peptidyl tRNA hydrolase 1)

Organism: Homo sapiens
Source: ChEA3 tissue library, colon
Content: genes co-expressed with the factor in samples of this tissue

Co-expressed genes (300):
SDR39U1, IKBKB, STX16, IDUA, GPR108, IGSF8, ARFRP1, FAAH, SLC26A6, C19orf25, TNFRSF25, CIB1, SIGIRR, HINT2, VRK3, CLYBL, ADCK5, LHPP, NCBP2AS2, ZBTB49, UQCR10, RPS15AP6, COX7A2, NOG, RNF181,
IL2RG, SMUG1, EFNA4, AGTRAP, TMEM234, LY6G5B, C11orf52, MAPK8IP3, THAP7, CLVS1, OCIAD2, LPCAT4, HAGH, STARD3, RWDD3, SMIM22, NUDT8, PRMT7, LRPAP1, GAPDHP2, MPZL3, IL31RA, ADPGK, LRRC47, LPAR5,
MED31, SIK3, ACTR1B, RNF130, TMX2-CTNND1, HLA-F, UBA3, RNF121, TZMP1, PABPN1, KIAA0513, IFI27L2, BOLA2B, MXD3, AP1G2, POLE4, DHRS7B, BCKDHA, NPEPL1, RPL36AL, VPS33B, SPATC1L, TPM3P1, NTRK1, TFF3,
IKBKG, PIP5KL1, RP11-16L9.1, NOXO1, DPP3, EDEM2, STK40, MTCO1P15, ACSF2, DELE1, TMEM126A, MYL12B, AC096664.1, ELMO3, NALF1, SNAP23P1, GAPDHP63, GAPDHP40, BLCAP, IL9R, NDUFB4P1, KRT84, NDUFC1, IGHMBP2, SH3GLB2,
CRBN, PCYOX1L, IL32, CNFN, PLA2G10, BLNK, IGKV1-12, TMED9, SPDEF, SDHAP1, AIF1, APOBEC3D, RP11-1021N1.1, MAIP1, IMP3, RP5-878I13.1, ZNF209P, MARK2, ARV1, ZSWIM4, COX6B2, CKLF, UNK, CNGA1, CCDC107,
LTC4S, ANXA2P2, ANKRD39, ING2, PEX11G, GIMAP1, AAMP, SH3BP1, ACOX3, HDAC10, SIT1, AP000347.2, XYLT2, SLC66A3, SCGB2A1, DECR2, KRT18P34, VPS37B, SPINK2, GRK2, KRT8P43, TNFRSF14, ABI3, HSD17B10, R3HCC1L,
SPTSSA, PPWD1, MED30, TRBV20-1, RP5-862P8.3, BAIAP3, ACTL10, TRBV9, ESPNP, TIMM10B, C1QTNF12, CD3E, KRT18P31, RP11-567M21.3, RCE1, GGT6, DEDD, AGK, CTSA, CDIP1, MANBAL, EIF1, TMA16, PNPLA7, ARHGAP8,
C2orf68, CTB-134H23.3, ZNF420, TCIRG1, RP11-220D10.1, PDCL, KRT8P34, LEMD3, AC108479.2, ZMAT5, TSLIG2, LEMD2, BLVRB, GOLGA2P10, DHRS7, ABHD14A-ACY1, INTS15, BSCL2, TLDC2, SPSB1, AP000687.1, PIP4P2, ABCC6P1, TMED4, ATP5PO,
IGFALS, CREB3L4, MGST2, PRRT3, UNC119, PPP2R1B, COX8A, AC006509.7, WDR20, REX1BD, ZNF688, HDAC5, CDH26, IGKV1-33, GALK1, SIGLEC7, BSG, CXorf38, GADD45G, RBM5, TMEM42, ANXA2P1, LUC7L, C15orf61, TMEM25,
RAB17, ISCU, TUBAL3, HEATR3, NDRG2, ACSS1, U2AF1, CD58, VAMP8, HGH1, OCEL1, DCTPP1, PPM1N, AIG1, IRAK4, CD300LF, GSTP1, DYNLT2B, TMEM131L, SHLD3, SLC49A3, CYBC1, CCL7, SLC27A3, NICOL1,
TYROBP, LSM2, NDUFB2, CYP2R1, RELCH, NEUROD2, GDPD2, FAM117A, SNAPC5, COX16, RABAC1, TTC13, IL1R2, IL11RA, ZNF444, PCSK1N, MRPL32, KRT8P50, DOC2A, RPL7P59, CD7, C16orf89, SHPK, GAPDHP58, DDX43,
POLR3GL, CSTF1, POLR2L, HSPB1P1, ANAPC11, CHMP2B, VASP, ATP6V1G1, CAMKK1, LNX1, KRT8P7, ERICH1, MTCO2P12, MED29, CFAP410, METTL25, POLM, PTPRCAP, MRPS18C, WDR48, MUC20, FOXD2, YWHAZP4, DTX2P1, RPLP2
